Disease: Kahrizi syndrome
Species: Caenorhabditis elegans
Database: Alliance of Genome Resources disease annotations
Description: A syndrome that is characterized by mental retardation, cataracts, coloboma, kyphosis, and coarse facial features and has material basis in mutation in the SRD5A3 gene.
Identifier: DOID:0050807
Synonyms: intellectual disability-cataract-coloboma-kyphosis syndrome; intellectual disability, Kahrizi type; KHRZ; mental retardation, cataract, coloboma, and kyphosis, autosomal recessive
Parent terms: is a autosomal recessive disease; is a intellectual disability; is a coloboma; is a syndrome; is a kyphosis; is a cataract; is a Facies
Evidence codes: IEA electronic annotation

Associated genes (1):
- srdf-3 (Polyprenal reductase): implicated via orthology, IEA based on SRD5A3 (Hsa)
